# adult olfactory receptor neuron Ir75d ac4

Organism: Drosophila melanogaster
Source: FlyBase phenotype annotations (phenotypic class, or the anatomical structure affected)

Olfactory receptor neuron Ir75d with its sensory dendrite in an antennal coeloconic sensillum ac4 (Silbering et al., 2011).

Genes whose perturbation gives this phenotype (1):
- rn (rotund): rn<tod> PMID:24268416

Identifier: FBbt:00110017
Synonyms: ionotropic receptor neuron Ir75d ac4; Ir75d ac4; ORN ac4B; ORN ac4Z; ORN Ir75d ac4
Parent terms: is a adult olfactory receptor neuron Ir75d
